Organism: Macaca mulatta
Source: Gene Ontology annotations
Aspect: cellular component
Evidence codes: IBA biological aspect of ancestor; IEA electronic annotation

Genes annotated directly (1):
- ATP1B2 (ATPase Na+/K+ transporting subunit beta 2): part of, IBA; IEA

Genes annotated directly: part of, IEA (4):
- ATP1A2 (ATPase Na+/K+ transporting subunit alpha 2)
- ATP1B4 (ATPase Na+/K+ transporting family member beta 4)
- FXYD4 (FXYD domain containing ion transport regulator 4)
- ATP1A3 (ATPase Na+/K+ transporting subunit alpha 3)

Genes annotated directly: part of, IEA; IBA (5):
ATP1B1, ATP1A4, ATP1A1, ATP4B, ATP1B3

GO term: sodium:potassium-exchanging ATPase complex
Sodium:potassium-exchanging ATPases are tetrameric proteins, consisting of two large alpha subunits and two smaller beta subunits. The alpha subunits bear the active site and penetrate the membrane, while the beta subunits carry oligosaccharide groups and face the cell exterior.
Identifier: GO:0005890
Synonyms: sodium/potassium-exchanging ATPase complex
Parent terms: is a cation-transporting ATPase complex; is a plasma membrane protein complex
